Organism: Homo sapiens
Source: MSigDB 2026.2.Hs, GO biological process

Members (60):
RREB1, MIR106A, CREBL2, BMP2, CDS1, ZFP36L1, METRNL, CREB1, XBP1, PPARD, ZC3H12A, ZBTB7B, ADIG, WDFY2, NOCT, NAPEPLD, AKT1, VSTM2A, ASXL2, PIM1, LPL, AAMDC, LMO3, ZBTB16, ZNF385A,
HNRNPU, SIRT6, MIR21, BMP7, SYAP1, PPARG, TRPM4, LRP5, SULT1E1, CMKLR1, CEBPB, FRZB, SFRP1, OVOL2, PTGS2, CBX4, FFAR4, MIR29B1, SOX13, MIR17, GDF3, MEDAG, TFE3, AXIN2, SFRP2,
ID2, TMEM64, FNDC5, ADIRF, CARM1, SH3PXD2B, SIX1, INS, ZFP36, RARRES2

Gene list: GOBP_POSITIVE_REGULATION_OF_FAT_CELL_DIFFERENTIATION
positive regulation of fat cell differentiation
Exact source: GO:0045600
